Organism: Mus musculus
Source: Gene Ontology annotations
Aspect: biological process
Evidence codes: IMP mutant phenotype

Genes annotated directly (1):
- Zmpste24 (zinc metallopeptidase, STE24): acts upstream of or within, IMP PMID:20961378

GO term: regulation of termination of RNA polymerase I transcription
Any process that modulates the frequency, rate or extent of termination of RNA polymerase I transcription.
Identifier: GO:2000730
Synonyms: regulation of RNA polymerase I transcription termination; regulation of transcription termination from Pol I promoter; regulation of transcription termination from RNA polymerase I promoter
Parent terms: is a regulation of transcription by RNA polymerase I; is a regulation of termination of DNA-templated transcription
Regulates: regulates termination of RNA polymerase I transcription
